# adult antennal lobe projection neuron DM4 adPN

Organism: Drosophila melanogaster
Source: Alliance of Genome Resources curated wild-type expression

Adult uniglomerular antennal lobe projection neuron from the ad neuroblast lineage with dendrites that mainly innervate antennal lobe glomerulus DM4. It is born from the 16th division of neuroblast ALad1 during embryogenesis (Yu et al., 2010). There is one of these per hemisphere, it fasciculates with the medial antennal lobe tract and it is cholinergic (Bates et al., 2020).

Genes expressed here (1):
- acj6 (abnormal chemosensory jump 6): (adult stage, in situ reporter) PMID:20808769

Identifier: FBbt:00100381
Synonyms: DM4 adPN; DM4_adPN
Parent terms: is a persistent antennal lobe projection neuron; is a antennal lobe projection neuron to mushroom body; is a adult antennal lobe projection neuron to lateral horn; is a adult cholinergic neuron; is a adult antennal lobe projection neuron DM4; is a adult uniglomerular antennal lobe projection neuron adPN
